microRNA set: DNA ligase III-XRCC1 complex (GO:0070421)
Species: Mus musculus
Database: miEAA, GO Annotations indirect mature

microRNAs (2):
- mmu-miR-124-3p
- mmu-miR-30e-5p
